# Ssh1 translocon complex

Organism: Dictyostelium discoideum
Source: Gene Ontology annotations
Aspect: cellular component
Evidence codes: IBA biological aspect of ancestor

A translocon complex that contains a core heterotrimer of alpha, beta and gamma subunits, and may contain additional proteins (translocon-associated proteins or TRAPs); in budding yeast the core proteins are Ssh1p, Sbh2p, and Sss1p. The Ssh1 translocon complex is involved in the cotranslational pathway of protein transport across the ER membrane, and recognizes proteins bearing strongly hydrophobic signal sequences.

Genes annotated directly (1):
- sec61g (protein transport protein SEC61 gamma subunit): part of, IBA

Identifier: GO:0071261
Parent terms: is a translocon complex
